# fen1

Organism: Homo sapiens
Source: Harmonizome dataset GeneRIF Biological Term Annotations
Set type: biological term
Association: gene-biological term associations from literature-supported statements describing functions of genes
Measurement: association by literature curation

flap structure-specific endonuclease 1. The protein encoded by this gene removes 5' overhanging flaps in DNA repair and processes the 5' ends of Okazaki fragments in lagging strand DNA synthesis. Direct physical interaction between this protein and AP endonuclease 1 during long-patch base excision repair provides coordinated loading of the proteins onto the substrate, thus passing the substrate from one enzyme to another. The protein is a member of the XPG/RAD2 endonuclease family and is one of ten proteins essential for cell-free DNA replication. DNA secondary structure can inhibit flap processing at certain trinucleotide repeats in a length-dependent manner by concealing the 5' end of the flap that is necessary for both binding and cleavage by the protein encoded by this gene. Therefore, secondary structure can deter the protective function of this protein, leading to site-specific trinucleotide expansions. [provided by RefSeq, Jul 2008] (NCBI Entrez Gene Database, 2237)

Genes (30):
- APC (APC regulator of Wnt signaling pathway)
- APEX1 (apurinic/apyrimidinic endodeoxyribonuclease 1)
- APOA5 (apolipoprotein A5)
- BLM (BLM RecQ like helicase)
- BRCA1 (BRCA1 DNA repair associated)
- CHTF18 (chromosome transmission fidelity factor 18)
- DDX11 (DEAD/H-box helicase 11)
- DFFB (DNA fragmentation factor subunit beta)
- ENDOG (endonuclease G)
- EXO1 (exonuclease 1)
- FANCA (FA complementation group A)
- FEN1 (flap structure-specific endonuclease 1)
- HSPA1A (heat shock protein family A (Hsp70) member 1A)
- HUS1 (HUS1 checkpoint clamp component)
- LIG1 (DNA ligase 1)
- MUTYH (mutY DNA glycosylase)
- NEIL1 (nei like DNA glycosylase 1)
- PCNA (proliferating cell nuclear antigen)
- POLB (DNA polymerase beta)
- POLL (DNA polymerase lambda)
- POT1 (protection of telomeres 1)
- RAD1 (RAD1 checkpoint DNA exonuclease)
- RAD51 (RAD51 recombinase)
- RAD54B (RAD54 homolog B)
- RECQL5 (RecQ like helicase 5)
- RFC1 (replication factor C subunit 1)
- TERF1 (telomeric repeat binding factor 1)
- TERF2 (telomeric repeat binding factor 2)
- TERT (telomerase reverse transcriptase)
- WRN (WRN RecQ like helicase)
